# macromolecule biosynthetic process

Organism: Homo sapiens
Source: Harmonizome dataset GO Biological Process Annotations 2025
Set type: biological process
Association: gene-biological process associations from curated gene annotations
Measurement: association by literature curation

The chemical reactions and pathways resulting in the formation of a macromolecule, any molecule of high relative molecular mass, the structure of which essentially comprises the multiple repetition of units derived, actually or conceptually, from molecules of low relative molecular mass. (Gene Ontology, GO_0009059)

Genes (190):
RPL38, MRPL51, RPL5, EEF1B2, RPS23, RPLP1, ANGPT2, RPL36, RRBP1, EEF1G, RPS12, RPS4X, RPL11, ABCF1, SARS1, MRPL10, ST3GAL4, MRPS6, MRPL35, ZAR1, FUT9, MRPS11, GAL3ST3, RPL18, COPS5,
RPLP2, AGO2, DTD1, MRPS34, RPS27A, RPS29, RPL12, RPL35A, HAS2, RPL14, B3GNT6, RPS6KB2, ABCC6, RPL9, MRPL41, TNIP1, RPL10A, NOX4, RSL24D1, MRPL42, MRPL23, RPL32, RPL7, MRPS14, GOLPH3,
FARSB, RPL34, MRPS16, RPL21, MRPL34, RPS14, B4GALT5, EIF4EBP2, TSFM, ZAR1L, RPS15A, RPS3, MRPS7, RPL36A, YARS2, EEF1D, MRPS21, PDGFB, GTPBP1, ST3GAL2, EXT2, RPS28, RPL39, RPS6, RPL10L,
MRRF, MRPS15, ALAS1, RPL13A, HAS3, RPL37, RPS9, RPS13, RPS4Y2, MRPL12, GAL3ST4, APOE, MRPS18C, RPS11, GCNT1, RPL7A, MRPL52, MRPL55, RPS20, COL5A1, PTRH2, DHPS, MRPS5, RPS21, RPSA,
EIF4G1, MRPL43, MRPL11, RPL37A, RPL6, RPL23, MRPL24, ASMT, EEF1A2, LARGE1, RPS15, EEF2K, RPS2, TGM2, RPL3, MRPL9, MRPS18B, RPL27A, RPL4, RPL17-C18orf32, RPS7, RPL15, MRPL32, GSPT2, ENPP1,
ALAS2, EIF4G2, WARS1, RPL29, FAU, RPL28, MRPL3, RPLP0, HARS1, RPS4Y1, TUFM, IGF2BP3, DDX18, RPL26, RPL19, RPS25, UBA52, RPL31, MRPL36, RPS3A, RPS16, H3C7, EEF2, SRBD1, RPL23A,
RPS8, RPS19, GSPT1, INHA, RPS24, RPL22, EEF1A1, RPS5, EIF5AL1, RPL18A, RPL3L, MRPL18, MRPL13, RPL8, RPL35, EXT1, MRPL40, PABPC4, MRPS33, RPS27, HBS1L, A4GNT, MRPS17, RPL41, MRPS18A,
SLC11A1, EIF5A2, INHBA, DARS1, KPNA4, RPS18, NACA, RPS10, GTPBP2, RPS17, RPL27, RPL30, MRPL30, MRPL37, RPS26

Link: http://amigo.geneontology.org/amigo/term/GO:0009059
